# Loreclezole

Organism: Homo sapiens
Source: DSigDB
Evidence: ChEMBL activity

Targets (2):
- HPGD (15-hydroxyprostaglandin dehydrogenase): Potency 14125.4 nM
- CYP1A2 (cytochrome P450 family 1 subfamily A member 2): AC50 63.1 nM
